Organism: Schizosaccharomyces pombe
Source: PomBase single-locus phenotype annotations

Genes whose perturbation gives this phenotype (11):
- myo1 (myosin I myo1): myo1delta (deletion, microscopy) PMID:16864655
- rng2 (IQ motif containing GTPase activating protein): rng2-pdeltaIQ (partial_amino_acid_deletion, Not assayed or wild type, cell growth assay) PMID:23615450
- mad2 (mitotic spindle checkpoint protein Mad2): mad2delta (deletion, microscopy) PMID:29813053
- arp3 (ARP2/3 actin-organizing complex actin-related protein subunit Arp3): arp3-c1 (amino_acid_mutation, Not assayed or wild type, microscopy) PMID:16864655
- sec3 (exocyst complex subunit Sec3): sec3-913 (amino_acid_mutation, Not assayed or wild type, microscopy) PMID:22891673; sec3-916 (amino_acid_mutation, Not assayed or wild type, microscopy) PMID:22891673
- clp1 (Cdc14 family protein phosphatase Clp1): clp1delta (deletion, microscopy) PMID:18418059; clp1delta (deletion, microscopy) PMID:15128870
- mis4 (adherin Mis4): mis4-242 (amino_acid_mutation, Not assayed or wild type, microscopy) PMID:11882285
- dim1 (U4/U6-U5 snRNP complex subunit Dim1): dim1-35 (amino_acid_mutation, Not assayed or wild type, microscopy) PMID:9182666
- blt1 (ubiquitin domain-like protein Blt1): blt1delta (deletion, microscopy) PMID:24790095
- fkh2 (DNA-binding forkhead transcription factor Fkh2): fkh2delta (deletion, microscopy) PMID:15509866
- rna14 (cleavage and polyadenylation specificity factor complex subunit Rna14): rna14-11 (amino_acid_mutation, Not assayed or wild type, microscopy) PMID:26581324

Phenotype: delayed onset of septum assembly
A cellular process phenotype observed in the vegetative growth phase of the life cycle in which septum assembly begins later than normal.
Identifier: FYPO:0000639
Synonyms: delayed onset of division septum assembly; delayed onset of division septum formation involved in mitotic cytokinesis; delayed onset of septum assembly during vegetative growth; delayed onset of septum formation; delayed septum assembly
Parent terms: is a abnormal septum assembly
